Organism: Homo sapiens
Source: Probes & Drugs

Targets (4):
- AMPC: biochemical pActivity 4.05
- FTL (ferritin light chain): biochemical pActivity 4.3
- MAPT (microtubule associated protein tau): biochemical pActivity 4.9
- TP53 (tumor protein p53): biochemical pActivity 4.5

Compound: PD226453
